GO Biological Process Annotations 2023
Organism: Homo sapiens
Source: Harmonizome
curated annotations of genes with biological processes

## succinate transmembrane transport
A process in which a succinate ion is transported from one side of a membrane to the other by means of some agent such as a transporter or pore. (Gene Ontology, GO_0071422)
Genes: SLC13A2, SLC13A3, SLC16A1, SLC25A10, SLC25A11

## folate transmembrane transport
Genes: ABCC5, LRP2, SLC19A1, SLC25A32, SLC46A1

## renal water retention
Genes: AVPR2

## disruption by host of symbiont structure
Genes: DEFB118, LTF, MPEG1

## negative regulation of telomeric DNA binding
Genes: ERCC4, TNKS

## metanephric part of ureteric bud development
The development of the portion of the ureteric bud tube that contributes to the morphogenesis of the metanephros. (Gene Ontology, GO_0035502)
Genes: FOXJ1, PKD2

## negative regulation of UDP-glucose catabolic process
Any process that decreases the rate, frequency or extent of UDP-glucose catabolism. UDP-glucose catabolic processes are the chemical reactions and pathways resulting in the breakdown of UDP-glucose, uridinediphosphoglucose, a substance composed of glucose in glycosidic linkage with uridine diphosphate. (Gene Ontology, GO_0010905)
Genes: GSK3A

## response to cobalt ion
Any process that results in a change in state or activity of a cell or an organism (in terms of movement, secretion, enzyme production, gene expression, etc.) as a result of a cobalt ion stimulus. (Gene Ontology, GO_0032025)
Genes: BNIP3, D2HGDH, TIGAR

## regulation of lymphocyte chemotaxis
Any process that modulates the frequency, rate or extent of lymphocyte chemotaxis. (Gene Ontology, GO_1901623)
Genes: CXCL10, NEDD9, PADI2, SLC8B1

## snRNA 2'-O-methylation
Genes: LARP7

## omega-hydroxyceramide biosynthetic process
Genes: PNPLA1

## response to lithium ion
Any process that results in a change in state or activity of a cell or an organism (in terms of movement, secretion, enzyme production, gene expression, etc.) as a result of a lithium (Li+) ion stimulus. (Gene Ontology, GO_0010226)
Genes: ADCY7, CDH1, CDKN1B, IMPA2, SLC13A2, SLC13A5

## barbed-end actin filament uncapping
The removal of capping protein from the barbed (or plus) end of actin filaments to free the ends for addition, exchange or removal of further actin subunits. (Gene Ontology, GO_0051638)
Genes: CARMIL1

## maintenance of translational fidelity
Suppression of the occurrence of translational errors, such as codon-anticodon mis-paring, during the process of translation of a protein using an mRNA template. (Gene Ontology, GO_1990145)
Genes: RPS23

## negative regulation of mRNA 3'-end processing
Any process that stops, prevents, or reduces the frequency, rate or extent of mRNA 3'-end processing. (Gene Ontology, GO_0031441)
Genes: BARD1, ZC3H14

## cap-independent translational initiation
The process where translation initiation recruits the 40S ribosomal subunits in a Cap and 5' end independent fashion before an AUG codon is encountered in an appropriate sequence context to initiate mRNA translation. (Gene Ontology, GO_0002190)
Genes: RBM4

## negative regulation of DNA damage checkpoint
Any process that stops, prevents, or reduces the frequency, rate or extent of a DNA damage checkpoint. (Gene Ontology, GO_2000002)
Genes: DDX39B, PPP1R10, THOC1, THOC5

## tRNA pseudouridine synthesis
The intramolecular conversion of uridine to pseudouridine in a tRNA molecule. (Gene Ontology, GO_0031119)
Genes: PUS1, PUS10, PUS3, PUS7, PUSL1, RPUSD4

## calcium-independent cell-matrix adhesion
The binding of a cell to the extracellular matrix via adhesion molecules that do not require the presence of calcium for the interaction. (Gene Ontology, GO_0007161)
Genes: ITGB1, PKD1, VWA2

## central nervous system myelin maintenance
The process in which the structure and material content of mature central nervous system myelin is kept in a functional state. (Gene Ontology, GO_0032286)
Genes: CLU, MYRF, PTEN

## negative regulation of hemoglobin biosynthetic process
Any process that stops, prevents, or reduces the frequency, rate or extent of the chemical reactions and pathways resulting in the formation of hemoglobin, an oxygen carrying, conjugated protein containing four heme groups and globin. (Gene Ontology, GO_0046986)
Genes: EIF2AK2

## activation of protein kinase C activity
Genes: ABL1, CD86, LEP, PHB1, PHB2

## oxidative single-stranded DNA demethylation
Removal of the methyl group from one or more nucleotides within a single-stranded DNA molecule involving the oxidation (i.e. electron loss) of one or more atoms. (Gene Ontology, GO_0035552)
Genes: ALKBH1, ALKBH3, FTO

## L-histidine transmembrane transport
The directed movement of L-histidine across a membrane. (Gene Ontology, GO_0089709)
Genes: SLC25A29, SLC38A3, SLC38A5, SLC7A1

## negative regulation of DNA endoreduplication
Any process that stops, prevents, or reduces the frequency, rate or extent of DNA endoreduplication. (Gene Ontology, GO_0032876)
Genes: FBXO5

## galactose transmembrane transport
Genes: SLC2A10, SLC2A2, SLC2A3, SLC45A1, SLC5A1

## sperm mitochondrion organization
A process that is carried out at the cellular level which results in the assembly, arrangement of constituent parts, or disassembly of sperm mitochondria; the process in which they take on their characteristic morphology; they are flattened, elongated, and arranged circumferentially into a tight helical coil around the tail-dense fibers of the mature sperm. (Gene Ontology, GO_0030382)
Genes: SPATA19

## chronic inflammatory response
Inflammation of prolonged duration (weeks or months) in which active inflammation, tissue destruction, and attempts at repair are proceeding simultaneously. Although it may follow acute inflammation, chronic inflammation frequently begins insidiously, as a low-grade, smoldering, often asymptomatic response. (Gene Ontology, GO_0002544)
Genes: CXCL13, S100A9, THBS1, TNF, VNN1

## asparagine transmembrane transport
Genes: SLC38A3, SLC38A5

## regulation of presynaptic membrane organization
Any process that modulates the frequency, rate or extent of presynaptic membrane organization. (Gene Ontology, GO_1901629)
Genes: LRP4

